Organism: Homo sapiens
Source: miEAA, NPInter mature

microRNAs (2):
- hsa-miR-615-3p
- hsa-miR-219a-2-3p

microRNA set: KLHL11
